# Platelet activating factor receptor (PTAFR)

Organism: Homo sapiens
Source: HGNC gene groups

The platelet-activating factor receptor is a G-protein coupled receptor which binds platelet-activating factor. The PAF receptor shows structural characteristics of the rhodopsin (MIM 180380) gene family and binds platelet-activating factor (PAF). PAF is a phospholipid (1-0-alkyl-2-acetyl-sn-glycero-3-phosphorylcholine) that has been implicated as a mediator in diverse pathologic processes, such as allergy, asthma, septic shock, arterial thrombosis, and inflammatory processes.[supplied by OMIM]

Members (1):
- PTAFR (platelet activating factor receptor)

Identifier: HGNC group 208
Parent terms: subgroup of Lipid like receptors
